RIPK4 human kinase ARCHS4 coexpression
Homo sapiens, Enrichr library ARCHS4 Kinases Coexp

Set type: genes whose expression correlates most with the named gene across public RNA-seq samples
Resource: http://amp.pharm.mssm.edu/archs4

Genes (299):
DAG1, CDC42BPB, RHPN2, VANGL1, ITPKC, MYH14, RNPEP, PKM, KDELR2, ANXA8, CCDC78, EVPLL, PLXNB1, LGALS3BP, WWC1, FERMT1, GPR87, MSLN, JAG2, TNS4, TSPAN15, PPP1R16A, KRT7, ZNF664, SOWAHB,
FXYD3, IRAK1, ALS2CL, TJP3, TSPAN1, GJB2, MLEC, GRHL2, ELF3, TRAF7, MYO5B, SLC44A4, NHSL3, AP1S1, MAB21L4, BAIAP2, FGFBP1, TJP2, RARRES1, ADGRF4, CMTM4, ARHGEF34P, GCLC, TM4SF1, CRYBG2,
TNFRSF21, PRDX5, DYNC2I2, RAD23B, S100A16, CLDN4, INAVA, LMNA, TINAGL1, DUOXA1, KIAA1671, SH3RF2, KRT5, RHCG, RAB25, GRHL3, PMEPA1, KRT18, SERPINB3, KRT17, AQP3, FLNB, ARHGEF5, SSH3, CSTA,
CBLC, PPP1R13L, PROM2, ID1, IL20RB, GPRC5A, LAMB3, BCAM, PERP, SCRIB, TMEM125, GJB5, MGAT4B, DVL1, CDH3, SEC16A, IL22RA1, SEMA4B, SLC4A2, ATP1A1, HDGF, CDH1, UPF1, MUC20, TMEM139,
ATP2C2, CERS2, TMC4, EPHX1, CD9, NECTIN1, KRT6A, PLEK2, ITGA3, PLXNB2, DSP, TPD52L2, ANXA8L1, PTPRK, MAL2, INHBB, P4HB, SFN, IRF6, INTS1, PCNX3, KRT80, ERBB3, ARHGAP29, IFFO2,
EPS8L1, ESRP1, PKP1, CARD10, ACTN4, ZDHHC5, POR, C1orf116, CELSR1, ELMO3, CAPN1, SPRR1B, GEMIN4, PLEKHN1, PSCA, SCNN1A, B3GNT3, ERRFI1, PPL, GIPC1, PKP3, SERPINB5, GANAB, SPR, LRATD2,
SLPI, DSC3, BCL9L, ITPR3, RARG, AHNAK2, EZR, SCEL, ADAM15, CAPN2, CNOT12, HDLBP, MST1R, KLF5, MYO1B, TMEM184A, GCN1, NIBAN2, TRPV4, CGN, NR2F6, VGLL1, SERINC2, ALDH1A3, ZBTB45P2,
RHOV, ITGB4, ESRP2, CEP170B, SNX33, ARHGEF16, OVOL1, MET, ABHD2, DDR1, DUOX1, S100A11, ST14, CLDN1, FZD6, AJUBA, PCDH1, JPT2, CRB3, ALDH3A2, SERPINB13, PRSS8, PTPRU, RAB1B, NDRG1,
DSC2, CLCA2, CD164L2, KRT19, LYPD3, BAIAP2L1, TRIM29, WFDC2, F11R, LAMA5, TNFRSF12A, CAST, ERMP1, HR, TMEM54, NECTIN4, SPINT2, SHB, CXCL17, MICALL1, SDC4, KRT13, LSR, CDC50B, PVR,
PTPA, SLC39A7, RPS6KA4, EIF4G1, MINK1, UGT1A6, CTNNA1, WNT9A, KCTD11, CASP14, AGRN, YAP1, SACK1G, CDC42EP1, TM9SF4, GJB4, MPZL2, PADI1, BICDL2, PAX9, NET1, S100A10, CLUH, CAPNS1, LAD1,
CLDN7, DSG2, RAPGEFL1, EVPL, SPINT1, AHCY, CTNND1, EHF, APH1A, SACK1H, PLCB3, PDIA4, PRSS22, CYB561, DSG3, RAI1, PTPRF, GALNT3, CDCP1, PRR15, GJB3, SDC1, TGM1, LRP11, STEAP3,
ARHGEF28, SLC25A10, LRP5, ESRRA, CDC42BPG, AP1M2, CLTB, TGFA, EPHA2, EPN3, LLGL2, EPS8L2, RHOD, HOXC13, PGLYRP3, CDS1, SEMA3F, LY6D, JUP, MYO1C, MYOF, S100A14, COL17A1, TUBB4B
